Organism: Homo sapiens
Source: ChEA3 tissue library, endocrine glands
Content: genes co-expressed with the factor in samples of this tissue

Co-expressed genes (300):
CTSK, TAMALIN, PLEKHO2, VASN, CSRNP1, PLD4, NAPSB, JUNB, AQP1, SKI, CD34, KCNA5, ACSL5, SFRP4, HLA-E, SLCO1C1, CLEC10A, IRF7, HLA-DOB, HLA-DQB1, GAPT, TMEM176A, SEMA3G, A4GALT, DUSP2,
MOB2, CYBA, PODXL, RAMP2, HLA-DMB, APOL3, JUN, HLA-DPB1, SFRP2, RP11-693N9.2, SERPING1, JUND, ECM2, TPPP3, COXFA4L2, RAMP3, AEBP1, CLEC3B, CD1C, MCL1, LRRC15, SULF2, PNPLA2, CCR7, ZFP36,
CCN1, KLRB1, FCMR, TRAV21, SOCS3, ACKR1, LTBP4, TRAV19, IER2, MNDA, C1QTNF5, CD3E, APLNR, CXCR3, IL2RG, PPDPF, OAS2, ISLR, GRK2, LITAF, NRARP, CRIP2, MIDN, SERTAD1, P2RY10,
RARA, OR51E1, SF1, TRBV18, CLEC4F, LGR6, EGR2, RPL32, SYS1, KLF5, UNC93B1, PER1, CD81, APOL1, TAGAP, HLX, CCR2, TNFSF8, CD3D, NHERF2, SIT1, VWA1, CFP, PI16, GPR183,
ITPRIP, STING1, ICOS, NLRP1, SPRY4, EGR3, SMAP2, CSF2RB, IER5, IL10RA, FUT7, BAIAP2, CCL8, JCHAIN, ZHX2, CYTIP, MFAP4, HLA-DRB4, RP11-1094M14.8, CORO1A, ARRDC2, RPS11, IL2RB, CNN2, RALY,
ATP2A3, ITM2A, DUSP4, MEPCE, CNNM4, CX3CL1, PRRX1, CTLA4, ITGB7, TRBV20-1, IGKV2D-24, TNFRSF1B, HTRA1, SEMA4A, LTBP3, LPXN, HLA-DOA, HLA-DPA1, RPL13A, TRAV8-6, TRAV12-2, CCDC85B, SLCO2A1, RARG, VEGFC,
ITGB2, TNFSF13, TRAV9-2, DPT, GPSM3, EVI2B, HAPLN3, MARCKSL1, TMEM204, PLPP1, TNFAIP3, CCL19, TRAF4, TRAV8-2, MAX, CTSS, TRAV12-3, HES1, CD2, CYTH1, FHIP1B, EGR1, SOX9, TRBV2, AC255361.1,
CPZ, BTG2, DOCK6, LGALS3, RASSF5, PTGDR, HLA-DMA, LGALS2, ARID5A, METRNL, GIMAP1-GIMAP5, HNRNPUL2, ECRG4, TRAT1, ASPNAT, SOX18, TSPAN4, HLA-DRA, SDC4, CX3CR1, TPT1, DDX39B, RPL4, IGKV3-20, NCF1B,
UBALD2, ZNF263, SWAP70, IFNGR1, HTRA3, GZMH, ARHGAP30, IGFBP6, OTULINL, MXRA8, RPL39, RING1, DUSP1, PHF1, IGHV2-5, WASF2, PMP22, PCOLCE, ATF3, BCL2A1, BTLA, MEOX2, ETS1, CDH5, CD8A,
SF3A2, AIP, PLXND1, SUSD2, ADGRE5, CD1E, MEF2B, LHX6, ERFE, TRIML2, HCLS1, HLA-DRB1, TRAV26-1, SH2D1A, ADGRA2, IFNGR2, NOP53, FBLN2, NR4A1, CLDN3, RPLP2, RASAL3, CCL17, ARHGEF15, NENF,
AC012314.1, AC012314.2, AC012314.3, AC012314.4, AC012314.5, AC012314.6, NAALADL1, GIMAP6, FRZB, CLEC9A, TRAV3, CPE, TNFRSF4, CCDC3, KCNK5, HSPA7, ITGA4, LIMS2, TOB2, NES, S100A1, MGP, IGKV2-24, ERG, BCAM,
TRBC1, IGHV4-28, SEMA3F, IGKV2D-29, TBC1D10C, IGKV4-1, SCN4B, WDFY4, HES5, VSIG2, TRGC1, CPA3, IGHV1-69-2, ARHGAP45, CARD16, FOXQ1, MOB3C, PTPRC, TBX2, CRIP1, COPRS, FGL2, KDM2A, TIGIT, SMAD7

Transcription factor: KLF2 (KLF transcription factor 2)
